GO term: sulfide:quinone oxidoreductase activity
Species: Canis lupus familiaris
Database: Gene Ontology annotations
Description: Catalysis of the reaction: H2S (hydrogen sulfide) + a quinone = S0 (sulfane sulfur) + a hydroquinone.
Identifier: GO:0070224
Synonyms: sulfide-quinone reductase activity; sulphide:quinone oxidoreductase activity
Parent terms: is a oxidoreductase activity, acting on a sulfur group of donors, quinone or similar compound as acceptor
Aspect: molecular function
Evidence codes: IBA biological aspect of ancestor; IEA electronic annotation

Genes annotated directly (1):
- SQOR (sulfide quinone oxidoreductase): enables, IBA; IEA
